Organism: Schizosaccharomyces pombe
Source: PomBase single-locus phenotype annotations

Genes whose perturbation gives this phenotype (8):
- ccc2 (Cu(2+) transporting ATPase Ccc2): ccc2delta (deletion, cell growth assay) PMID:27168121
- zrt1 (high-affinity Zn(2+) transporter Zrt1): zrt1delta (deletion, cell growth assay) PMID:25552606
- pdt1 (Nramp family Mn(2+) transporter): pdt1delta (deletion, cell growth assay) PMID:14723709
- nhe1 (plasma membrane/prospore membrane sodium ion/proton antiporter Nhe1/Sod2): nhe1delta (deletion, cell growth assay) PMID:27168121
- pmr1 (P-type calcium transport ATPase Pmr1): pmr1delta (deletion, transcript expression level) PMID:14723709
- omh6 (alpha-1,2-mannosyltransferase Omh6): omh6delta (deletion, cell growth assay) PMID:27168121
- pyk1 (pyruvate kinase): pyk1-T343A (amino_acid_mutation, Not assayed or wild type, cell growth assay) PMID:32319721
- SPOM_SPBC19C7.11 (ClC chloride channel): SPBC19C7.11delta (deletion, cell growth assay) PMID:27168121

Phenotype: sensitive to EGTA
A phenotype observed in the vegetative growth phase of the life cycle in which cells show increased sensitivity to EGTA. Cells stop growing (and may die) at a concentration of EGTA that allows wild type cells to grow.
Identifier: FYPO:0004512
Synonyms: hypersensitive to EGTA; sensitive to EGTA during vegetative growth; sensitive to ethylene glycol bis(2-aminoethyl)tetraacetic acid
Parent terms: is a increased sensitivity to chemical during vegetative growth
